# CTBP2

Organism: Homo sapiens
Source: miEAA, miRTarBase mature

microRNAs (18):
hsa-let-7b-5p hsa-miR-1-3p hsa-miR-141-3p hsa-miR-339-5p hsa-miR-342-3p hsa-miR-3667-3p hsa-miR-4257 hsa-miR-4328 hsa-miR-4539 hsa-miR-4679 hsa-miR-4711-5p hsa-miR-4724-5p hsa-miR-670-5p hsa-miR-6734-3p hsa-miR-6847-5p hsa-miR-6868-3p hsa-miR-7112-3p hsa-miR-8485
